microRNA set: metal ion binding
Species: Homo sapiens
Database: miEAA, miRPathDB GO Molecular function mature

microRNAs (61):
hsa-miR-101-3p, hsa-miR-106a-5p, hsa-miR-106b-3p, hsa-miR-106b-5p, hsa-miR-125a-5p, hsa-miR-130a-5p, hsa-miR-130b-3p, hsa-miR-135a-5p, hsa-miR-140-5p, hsa-miR-143-3p, hsa-miR-17-5p, hsa-miR-181a-5p, hsa-miR-181b-5p, hsa-miR-181c-5p, hsa-miR-181d-5p, hsa-miR-1825, hsa-miR-18a-5p, hsa-miR-199a-5p, hsa-miR-199b-5p, hsa-miR-200a-5p, hsa-miR-200b-5p, hsa-miR-203a-3p, hsa-miR-218-2-3p, hsa-miR-218-5p, hsa-miR-221-3p,
hsa-miR-223-5p, hsa-miR-23b-3p, hsa-miR-23c, hsa-miR-27a-3p, hsa-miR-296-3p, hsa-miR-29a-3p, hsa-miR-29b-3p, hsa-miR-300, hsa-miR-30b-5p, hsa-miR-30d-5p, hsa-miR-30e-5p, hsa-miR-3191-5p, hsa-miR-376a-3p, hsa-miR-3925-3p, hsa-miR-412-3p, hsa-miR-4262, hsa-miR-4509, hsa-miR-4666a-3p, hsa-miR-4683, hsa-miR-4712-5p, hsa-miR-4713-5p, hsa-miR-4768-5p, hsa-miR-518a-3p, hsa-miR-518b, hsa-miR-518c-3p,
hsa-miR-518d-3p, hsa-miR-518f-3p, hsa-miR-556-5p, hsa-miR-5590-5p, hsa-miR-6754-3p, hsa-miR-6809-3p, hsa-miR-6833-3p, hsa-miR-6837-3p, hsa-miR-770-5p, hsa-miR-9-5p, hsa-miR-93-5p
